Organism: Homo sapiens
Source: GeneSigDB
Tissue: Leukemia
Study organism: Human
Platform: affy_U133Plus2
Source paper: PMID 19855078, TableS41

Genes (99):
- TAX1BP1 (Tax1 binding protein 1)
- SFRP2 (secreted frizzled related protein 2)
- TPM4 (tropomyosin 4)
- LHX1 (LIM homeobox 1)
- NTRK1 (neurotrophic receptor tyrosine kinase 1)
- MRPS18A (mitochondrial ribosomal protein S18A)
- SLC33A1 (solute carrier family 33 member 1)
- DCAF7 (DDB1 and CUL4 associated factor 7)
- EN1 (engrailed homeobox 1)
- SIM2 (SIM bHLH transcription factor 2)
- CLTCL1 (clathrin heavy chain like 1)
- TBX3 (T-box transcription factor 3)
- HOXD10 (homeobox D10)
- WBP2 (WW domain binding protein 2)
- SEMA6A (semaphorin 6A)
- PFKFB3 (6-phosphofructo-2-kinase/fructose-2,6-biphosphatase 3)
- MLLT6 (MLLT6, PHD finger containing)
- PSMC3 (proteasome 26S subunit, ATPase 3)
- GFRA4 (GDNF family receptor alpha 4)
- SMPDL3A (sphingomyelin phosphodiesterase acid like 3A)
- CNPY2 (canopy FGF signaling regulator 2)
- CHRNA7 (cholinergic receptor nicotinic alpha 7 subunit)
- DNAH8 (dynein axonemal heavy chain 8)
- ITPKB (inositol-trisphosphate 3-kinase B)
- NEAT1 (nuclear paraspeckle assembly transcript 1)
- BMPR2 (bone morphogenetic protein receptor type 2)
- RPN2 (ribophorin II)
- CENPC (centromere protein C)
- INO80E (INO80 complex subunit E)
- STOML2 (stomatin like 2)
- TMEM141 (transmembrane protein 141)
- TLR2 (toll like receptor 2)
- PTGS2 (prostaglandin-endoperoxide synthase 2)
- CDS1 (CDP-diacylglycerol synthase 1)
- STX18 (syntaxin 18)
- KCNK1 (potassium two pore domain channel subfamily K member 1)
- HK1 (hexokinase 1)
- TMX1 (thioredoxin related transmembrane protein 1)
- PSMB4 (proteasome 20S subunit beta 4)
- SLIT2 (slit guidance ligand 2)
- S100A13 (S100 calcium binding protein A13)
- NR2F2 (nuclear receptor subfamily 2 group F member 2)
- ASMTL (acetylserotonin O-methyltransferase like)
- PAFAH1B2 (platelet activating factor acetylhydrolase 1b catalytic subunit 2)
- HYPK (huntingtin interacting protein K)
- ACAN (aggrecan)
- PAWR (pro-apoptotic WT1 regulator)
- PDE10A (phosphodiesterase 10A)
- NR3C1 (nuclear receptor subfamily 3 group C member 1)
- S100A16 (S100 calcium binding protein A16)
- MYC (MYC proto-oncogene, bHLH transcription factor)
- LENG1 (leukocyte receptor cluster member 1)
- SUPT3H (SPT3 homolog, SAGA and STAGA complex component)
- CLDN11 (claudin 11)
- THTPA (thiamine triphosphatase)
- NPAS3 (neuronal PAS domain protein 3)
- ZNF461 (zinc finger protein 461)
- LIPG (lipase G, endothelial type)
- SH3GL2 (SH3 domain containing GRB2 like 2, endophilin A1)
- PRRG4 (proline rich and Gla domain 4)
- SHOX (SHOX homeobox)
- BAG3 (BAG cochaperone 3)
- LHX5 (LIM homeobox 5)
- SRD5A2 (steroid 5 alpha-reductase 2)
- ALKBH5 (alkB homolog 5, RNA demethylase)
- TBPL1 (TATA-box binding protein like 1)
- NOTCH3 (notch receptor 3)
- KCNK9 (potassium two pore domain channel subfamily K member 9)
- PITRM1 (pitrilysin metallopeptidase 1)
- RASGRP2 (RAS guanyl releasing protein 2)
- TBX6 (T-box transcription factor 6)
- GAD2 (glutamate decarboxylase 2)
- MMP16 (matrix metallopeptidase 16)
- NKX2-1 (NK2 homeobox 1)
- PSMB2 (proteasome 20S subunit beta 2)
- HS3ST2 (heparan sulfate-glucosamine 3-sulfotransferase 2)
- SLC29A2 (solute carrier family 29 member 2)
- EIF3H (eukaryotic translation initiation factor 3 subunit H)
- RPL9P7 (ribosomal protein L9 pseudogene 7)
- SNTG2 (syntrophin gamma 2)
- MTARC2 (mitochondrial amidoxime reducing component 2)
- FOXF2 (forkhead box F2)
- LMO1 (LIM domain only 1)
- GRIK2 (glutamate ionotropic receptor kainate type subunit 2)
- FOXA1 (forkhead box A1)
- SEC62 (SEC62 preprotein translocation factor)
- GATA6 (GATA binding protein 6)
- DIP2A (DIP2 acetate--CoA ligase A)
- DLX4 (distal-less homeobox 4)
- TOP2B (DNA topoisomerase II beta)
- NUDT5 (nudix hydrolase 5)
- PLEC (plectin)
- ATF3 (activating transcription factor 3)
- ULK2 (unc-51 like autophagy activating kinase 2)
- DHX34 (DExH-box helicase 34)
- CPD (carboxypeptidase D)
- BSDC1 (BSD domain containing 1)
- OTX2 (orthodenticle homeobox 2)
- AQP5 (aquaporin 5)

Signature: Leukemia_Stumpel09_100genes
Table S4. The top 100 of genes most significantly hypermethylated in t(4;11)-positive infant ALL (compared with normal bone marrow) are listed in order of decreasing statistical significance
